# ZNF605 (zinc finger protein 605)

Organism: Homo sapiens
Source: DoRothEA, low-confidence levels D and E
Confidence scale: A (highest, curated) to E (lowest, predicted from motifs or co-expression)

Confidence E, positive mode of regulation (200):
ZNF471 NUDT6 ZNF224 ZNF607 CYP4V2 VN1R1 RWDD3 LTO1 BIVM ATM ZNF793 HEMK1 OSGEPL1 ALG10B ZNF546 C5orf63 ZNF776 AHSA2P CRYGS ZNF638 DNAAF10 MPHOSPH9 ZSCAN30 FAN1 LRRC69
EPM2AIP1 TRIM65 PUS7L SLC35E2A UPF3A ZFP3 STK33 SPDYE5 TRMT10B SLC12A9 ENDOV ZNF283 TCEANC2 KATNAL2 ZNF248 XPNPEP3 GATD1 ZMYM1 GGT7 DUSP19 ZNF814 C15orf40 FAM120C ZNF320 ZNF621
FASTKD1 ZNF527 MTX3 ZNF862 ZNF302 NUDT13 ZNF717 ZNF549 PGBD4 DMTF1 UQCC1 DDX17 ZNF528 USP40 ZNF431 ZNF169 LHX4 UBN2 TIA1 NHLRC2 COPS7B ZNF879 EGFL8 ZNF589 NUP42
ZNF623 PAN2 ZNF439 L3MBTL1 POMT2 ZNF264 MTRF1 PABPN1 DNAJC9 THAP9 ZNF382 ZNF594 STX16 LRIG2 ZNF599 SETD4 ZFP14 ZNF84 VPS45 SLC13A4 THEM4 CEP43 C3orf62 FAM227A CCDC14
ZNF182 WDR6 RBM4B FANCC ABCC10 PTCD2 ZKSCAN3 WDR59 MRPL53 CDK13 C2orf68 CLHC1 ZNF175 ZNF737 PMS1 SLF2 RABL2A DFFB ZNF514 METAP1D ZNF30 ZNF780A N4BP2L2 TSC2 ATXN3
SUPT7L ZNF234 TRIM52 MFSD8 LIG4 TIAL1 HARS2 ZNF518A ZNF577 PIP4K2B SLC35E2B ZNF585B CAPS2 EFHC1 TCHP NPIPA1 FAM111A PTGR3 ZNF808 TDRD6 LUC7L3 ZNF236 ZNF780B POLI STK36
ECHDC2 HEMK2 ZNF662 ZNF397 C6orf163 UBAP1L ZNF493 WDR83 TBC1D24 ZNF891 ZNF404 NSD1 MSANTD2 LRRC37A3 SIRT5 MSS51 NSUN6 TAS2R4 MRPS25 ZNF91 NAA40 PROX2 ELMOD3 ZNF585A LRRC14
CFAP44 ZNF512 KIN SPIN3 TTC3 JRK RBM45 RPAP2 ZNF253 ZFP62 ZNF606 SMARCAD1 TTC31 ZNF37A ZNF785 IFT80 DCAF17 PRPF39 UBE3B ZNF345 POGZ RABL2B TYW5 PPP1R3E HSD17B1
